Phenotype: predator escape defective
Species: Caenorhabditis elegans
Database: WormBase phenotype annotations
Description: Animals are less successful than controls in evading predators during predator-prey interactions.
Identifier: WBPhenotype:0002134
Parent terms: is a organism predator response variant

Genes whose perturbation gives this phenotype (4):
- unc-4 (Homeobox protein unc-4): (allele) WBPaper00039982
- mec-4 (Degenerin mec-4): (allele) WBPaper00039982
- tdc-1 (Tyrosine decarboxylase): (allele) WBPaper00039982
- lgc-55 (Ligand-Gated ion Channel): (allele) WBPaper00039982
